mmu-miR-382-5p
Mus musculus, RegNetwork

Targets (302):
Lepr, Sgce, Cltc, Srgap2, Tcf7l2, Phldb2, Zfp462, Bmal1, Paip2, Zfp646, Ccna1, Scml2, Prl8a2, Smarcad1, Smpd2, Stag2, Ccin, Tmem68, F13b, Krt25, Shc4, Ivl, Slc71a2, Smurf1, Rybp,
Zcchc14, Satl1, Fbxo28, Msl2, Ddx19b, Mbnl2, Paip1, Atp8b1, Matr3, Dscc1, Polr1c, Fcgr2b, Stat4, Dach1, Ctxn3, Atf2, Chga, Wdr26, Rpp30, Sar1b, Bcorl1, Nrk, Zfp866, Foxn2, Ube2h,
Pdpk1, Lamp2, Gopc, Tex24, Sorcs3, Zdhhc16, Bsph1, Rpe, Rpl15, Fbxo41, Cnbp, Vsig4, Pnrc1, Cep68, Tomm40l, Ssr3, Ndrg2, Bcl11b, Tmem176b, Prps2, Efna5, Hspd1, Skp1, Baz1a, Ptgfrn,
Thsd7a, Arhgef12, Slc23a2, Il7, Syt1, Cep120, Rnase6, Smim33, Insig2, Hycc1, Btbd7, Crebzf, Gpkow, Marveld3, Grhl1, Pde4b, Lamc2, Il22ra2, Igbp1, Mbnl1, Spata17, Chchd10, Gmds, Tgds, Nudt11,
Amotl2, Gm2a, Tnfsf4, Aff2, Vps35, Serpinb7, Negr1, Sec24c, Smad4, Kmt5a, Stc1, Mup1, Gapt, Wnk1, Hspa2, Fam98b, Ppp3cc, Ubtf, Angptl1, Hs3st3b1, Pde1a, Mup11, Srsf1, Ncoa2, Dhx15,
Tcim, Dld, Foxk1, Porcn, Arih2, Crisp2, Kcna4, Slain1, Nfia, Tpx2, Fabp5, Csnk2a1, Slc25a20, Tet3, Mup21, Ppp6r3, Lrig3, Arid1b, Ppme1, Rgn, Igf2bp2, Slc17a1, Ndrg3, Serf2, Homez,
Marcksl1, Tsc22d4, Mlxipl, Hnrnpd, Vsnl1, Zkscan1, Brwd3, Hdac9, Gcg, Epc2, BC017612, Hmgn3, Kmt2e, Kras, Btbd3, Adamts18, Havcr2, Lin9, Sh3glb1, Ubxn10, Hdc, Ccn3, Scn8a, Tsga10, Camta1,
Ppargc1a, Trappc8, Bltp3b, Ryr2, Abhd3, Abcb10, Xlr4b, Ost4, Strc, Ifng, Scaf11, Bach1, Acvr1, Myot, Ms4a13, Enpp5, E330013P04Rik, Cdh18, Cadm2, Rtn1, Pbx3, Rpain, Upf2, Cimap1c, Impg2,
Ammecr1, Tmem131, Ott, Nrip1, Tppp, Spcs2, Rwdd1, Sirpa, En2, Mup2, Vezf1, Cap1, Pias2, Sirpb1a, Exoc6, Znrf3, Hoxa4, Ugt8a, Ddx3y, Ctdspl2, Gmfb, Cntn1, Kcnb1, Nfib, Plxnc1,
Fap, Ssu2, Fabp9, Tmem116, Usp8, Gpr158, Dctn2, Agmo, Dcaf12, Arfgef1, Rab6b, Dhrs3, Dync1i2, Lactb2, Armcx6, Elavl4, Rffl, Slc17a6, Hepacam, Akirin2, Cpne2, Eef1a1, Camsap2, Chchd3, Braf,
Mgat4d, Smchd1, Tubgcp4, Wfdc12, Zfp704, D1Pas1, Sox2, Ophn1, Bdnf, Thumpd3, Nlk, Sbf2, Plekha1, Spata6, Fgf4, Dcaf10, Tcp11x2, Iqcf3, Ebp, Otc, Sgk1, Gabpb2, Ddx3x, Syncrip, Usp42,
Gm9949, Smg1, Prxl2a, Ccnyl1, Serinc3, Coxfa4, Yeats4, Apbb3, Ncbp1, Cdo1, Limd2, Mmp16, Pde5a, Top1, Pcdh9, Coq2, Map3k6, Hbs1l, Rbm27, Cdk13, Emc4, Usp9x, Vcf1, Prdm6, Spink6,
Lhx8, Gpr101
